# BRAF-RAF1-14-3-3 complex

Organism: Homo sapiens
Source: Harmonizome dataset CORUM Protein Complexes
Set type: protein complex
Association: protein-protein complex associations from curated complexes
Measurement: association by literature curation

Genes (7):
BRAF, RAF1, YWHAB, YWHAE, YWHAG, YWHAH, YWHAQ

Link: http://mips.helmholtz-muenchen.de/genre/proj/corum/complexdetails.html?id=5919
